Gene list: JVM3
Species: Homo sapiens
Database: Harmonizome dataset CCLE Cell Line Gene Mutation Profiles
Description: disease: leukemia, chronic, B cell (Cell Line Ontology, CLO_0007048)
Set type: cell line
Association: gene-cell line associations by mutation of gene in cell line
Measurement: gene mutation by hybrid capture sequencing

Genes (92):
- CXCL12 (C-X-C motif chemokine ligand 12)
- EPHA8 (EPH receptor A8)
- STKLD1 (serine/threonine kinase like domain containing 1)
- TTBK1 (tau tubulin kinase 1)
- ACACA (acetyl-CoA carboxylase alpha)
- ADAM17 (ADAM metallopeptidase domain 17)
- AKAP9 (A-kinase anchoring protein 9)
- PIK3R1 (phosphoinositide-3-kinase regulatory subunit 1)
- THBS3 (thrombospondin 3)
- PIK3C2G (phosphatidylinositol-4-phosphate 3-kinase catalytic subunit type 2 gamma)
- NSD2 (nuclear receptor binding SET domain protein 2)
- CHIC2 (cysteine rich hydrophobic domain 2)
- CHD1 (chromodomain helicase DNA binding protein 1)
- BRD2 (bromodomain containing 2)
- PAX3 (paired box 3)
- PRKD3 (protein kinase D3)
- MMP20 (matrix metallopeptidase 20)
- ADAMTS2 (ADAM metallopeptidase with thrombospondin type 1 motif 2)
- TPR (translocated promoter region, nuclear basket protein)
- TRIM33 (tripartite motif containing 33)
- TP63 (tumor protein p63)
- MAPKAPK3 (MAPK activated protein kinase 3)
- HIF1A (hypoxia inducible factor 1 subunit alpha)
- TMEM123 (transmembrane protein 123)
- TRAF6 (TNF receptor associated factor 6)
- RIMS2 (regulating synaptic membrane exocytosis 2)
- CDK11B (cyclin dependent kinase 11B)
- LRP1 (LDL receptor related protein 1)
- AKAP12 (A-kinase anchoring protein 12)
- PTK2 (protein tyrosine kinase 2)
- MSH3 (mutS homolog 3)
- STK31 (serine/threonine kinase 31)
- FLI1 (Fli-1 proto-oncogene, ETS transcription factor)
- NFIA (nuclear factor I A)
- CCNG1 (cyclin G1)
- NCAPD3 (non-SMC condensin II complex subunit D3)
- TGFB2 (transforming growth factor beta 2)
- RPS6KA5 (ribosomal protein S6 kinase A5)
- ZFYVE9 (zinc finger FYVE-type containing 9)
- ADGRG4 (adhesion G protein-coupled receptor G4)
- MCM4 (minichromosome maintenance complex component 4)
- NEK3 (NIMA related kinase 3)
- TRPS1 (transcriptional repressor GATA binding 1)
- ALPK2 (alpha kinase 2)
- AFF3 (ALF transcription elongation factor 3)
- GUCY2C (guanylate cyclase 2C)
- SNAPC5 (small nuclear RNA activating complex polypeptide 5)
- FMN2 (formin 2)
- GRIA3 (glutamate ionotropic receptor AMPA type subunit 3)
- MAP3K1 (mitogen-activated protein kinase kinase kinase 1)
- FN1 (fibronectin 1)
- PRKDC (protein kinase, DNA-activated, catalytic subunit)
- OBSCN (obscurin, cytoskeletal calmodulin and titin-interacting RhoGEF)
- SERPINB4 (serpin family B member 4)
- LAMA1 (laminin subunit alpha 1)
- JAG2 (jagged canonical Notch ligand 2)
- TTN (titin)
- NCOA3 (nuclear receptor coactivator 3)
- PARP9 (poly(ADP-ribose) polymerase family member 9)
- PRAME (PRAME nuclear receptor transcriptional regulator)
- PDE4DIP (phosphodiesterase 4D interacting protein)
- YES1 (YES proto-oncogene 1, Src family tyrosine kinase)
- F12 (coagulation factor XII)
- ILK (integrin linked kinase)
- MAP2K4 (mitogen-activated protein kinase kinase 4)
- TEC (tec protein tyrosine kinase)
- EP300 (EP300 lysine acetyltransferase)
- ADAM28 (ADAM metallopeptidase domain 28)
- PRKCE (protein kinase C epsilon)
- BRAF (B-Raf proto-oncogene, serine/threonine kinase)
- MAF (MAF bZIP transcription factor)
- UNC13C (unc-13 homolog C)
- EDN1 (endothelin 1)
- ALPK1 (alpha kinase 1)
- HNF1A (HNF1 homeobox A)
- SMC2 (structural maintenance of chromosomes 2)
- MAP3K14 (mitogen-activated protein kinase kinase kinase 14)
- MAST4 (microtubule associated serine/threonine kinase family member 4)
- PHIP (PHIP subunit of CUL4-Ring ligase complex)
- NR1H2 (nuclear receptor subfamily 1 group H member 2)
- NCAM1 (neural cell adhesion molecule 1)
- RPS6KL1 (ribosomal protein S6 kinase like 1)
- ETV1 (ETS variant transcription factor 1)
- EPHA6 (EPH receptor A6)
- LRP1B (LDL receptor related protein 1B)
- PRKG1 (protein kinase cGMP-dependent 1)
- RECQL4 (RecQ like helicase 4)
- VEGFC (vascular endothelial growth factor C)
- NPM1 (nucleophosmin 1)
- CHD8 (chromodomain helicase DNA binding protein 8)
- CAMK4 (calcium/calmodulin dependent protein kinase IV)
- CDK17 (cyclin dependent kinase 17)
